Set: Mesomelia
Species: Homo sapiens
Database: Enrichr library Rare Diseases GeneRIF ARCHS4 Predictions
Set type: genes associated with a disease
Resource: https://www.ncbi.nlm.nih.gov/gene/about-generif

Genes (200):
BTBD7P1, EID2, ARHGAP5, GDPGP1, TENM4, RP11-123M21.2, ZBTB20, MAP6, NAV1, FLRT2, SMOC1, VANGL2, NPAS3, CHD7, MARCKSL1, TMPRSS7, SRGAP3, ZNF532, GPM6A, SIPA1L2, ZNF677, RP11-44M6.3, RFX3, PTPRS, RPS6KA6,
RP11-570L14.1, DIPK2A, SDK2, KLLN, FBN3, EFNB3, SLITRK4, CDO1, SALL1, BOC, ZNF397, B4GALNT4, CEP78, FABP7, RPSAP48, ANKRD6, NXN, LRRC9, SHC2, SINHCAFP3, SPATA17, CACNA1D, LGI1, KIF1B, IGF2BP2,
RP4-569D19.5, ZNF618, TENM3, CACHD1, CENPV, RAX, MSI2, MARVELD3, STOX2, ZNF423, INTU, HES1, FOXP1, CPT1C, ALDH7A1, HOOK3, MAGED4B, RANBP3L, COL11A1, BMPR1A, CDON, ZNF26, SOX21, HNRNPA1P54, DNASE1,
RCN2, PPP2CB, SOX2, FIGNL2, SP8, NPM1P40, DCLK2, RGS6, COL4A5, COL4A6, RND2, SGCD, POU3F3, NEUROD2, PCGF2, MYH10, CRB2, NTN1, TSPAN18, ARHGEF26, TCAF1, TSPAN11, GLI3, NR2F1, RP11-298A10.1,
ZNF462, TTYH1, NDUFV3, ZNF969P, NFATC4, SPATA4, JAM2, ZSCAN18, SCRG1, GREB1L, SOX9, SLITRK5, RP11-38O23.4, KIAA1958, RAB12, LLGL1, SFRP2, RP5-994D16.11, OFD1P17, MACROH2A2, PRTG, ZNF562, FGFR2, DIPK1C, MEST,
TTC28, PLEKHG4B, ZNF445, CYTH2, SKIDA1, SORCS2, ZFP36L1, PPARA, TMEM98, DOCK7, LMOD3, VAX1, MDK, ZBTB8B, GAS1, KIAA1549, SLC6A11, SCUBE1, FAT3, MAP3K19, MEX3A, WASF3, SORCS1, SPON1, GMFB,
FBXL7, PTPRD, RIBC1, FZD3, IGFBP2, SYT9, CDH2, NLGN2, SPAG9, LRP2, IRX2, IL17RD, DCHS1, EFS, TYRO3, BMPR1B, MAGED4, RCOR2, RADIL, TPH1, AFDN, CHD6, AC240274.1, SMO, MEIS3,
LRRIQ1, FGFR1, ZFHX4, MPDZ, PYGO1, SLIT2, COL26A1, YAP1, COL27A1, NEO1, ADAMTS7, ADGRL2, ITSN1, IGDCC3, RGMA, TAS2R50, CACNA1A, OBSL1, ADGRL3, CBX1, PTK7, ARID3A, FGFBP3, COLEC12, WLS
